Organism: Homo sapiens
Source: DSigDB
Evidence: PubChem bioassay activity

Targets (7):
- GMNN (geminin DNA replication inhibitor): Potency 18.3564 uM
- IL1B (interleukin 1 beta)
- MDM2 (MDM2 proto-oncogene)
- MDM4 (MDM4 regulator of p53)
- NR5A1 (nuclear receptor subfamily 5 group A member 1)
- NR5A2 (nuclear receptor subfamily 5 group A member 2)
- TDP1 (tyrosyl-DNA phosphodiesterase 1): Potency 18.3564 uM; Potency 23.1093 uM

Compound: Piriqualone
